Gene list: GOBP_REGULATION_OF_SUPRAMOLECULAR_FIBER_ORGANIZATION
Species: Homo sapiens
Database: MSigDB 2026.2.Hs, GO biological process
Description: regulation of supramolecular fiber organization
Exact source: GO:1902903

Members (353):
WASHC3, TGFBR1, NUMA1, PPM1E, ABI2, INPP5J, GBA2, CDC42EP3, CCL26, BMERB1, WASF2, SERPINF2, SHANK1, TRPV4, PSRC1, ARFIP2, ARHGEF10L, KANK4, PICK1, CAPZB, CORO1A, PYCARD, AKAP9, OAZ3, DYRK1A,
AKAP13, GPX1, MYOC, SH3BP1, TACR1, CYRIB, SYNPO, BAIAP2L1, ARHGEF15, NRP1, AURKB, CLU, FLNA, SEMA5A, CDC42EP1, DAPK3, FHOD3, SH3PXD2B, TSC1, WASH6P, PFDN2, CDK5RAP2, PAK3, NCK2, ABITRAM,
CARMIL2, HAUS1, GMFB, CCL11, SYNPO2L, HAUS7, MTSS1, EPS8, ARF6, PREX1, CRACD, CDC42, CX3CL1, TPM1, HAUS6, MAP2, TACSTD2, SSH2, PRKN, CXCL12, MIR31, ARF1, OCLN, BAIAP2L2, APP,
NME7, KANK2, EPHA1, CAV3, ARPC5L, SWAP70, STMN2, ROCK2, PLEKHG2, CKAP2, WASHC2A, ANKRD53, PTK2B, HSPA8, C9orf72, CAMSAP2, TPX2, HIP1R, S100A10, LIMCH1, RNH1, PFDN6, CARMIL1, INPP5K, MAPT,
PAK2, ARHGEF2, KIF21A, GIT1, SDC4, CLIP1, WASF3, TMOD3, WDR1, MAPRE1, PDE4DIP, APOE, ACTN2, CAMSAP1, SLAIN2, MYLK3, SKA1, ABL1, DAAM2, PXN, PIK3R1, CAPG, COTL1, SFRP1, HAX1,
MIR149, MECP2, RGCC, MAP1B, ITGB1BP1, WNT4, USP8, PRKCE, CIB1, CAMSAP3, WASHC2C, PPP2CA, ARHGEF10, HAUS3, VILL, NF2, MAPRE3, RAPGEF3, ARHGAP35, RHPN1, TJP1, SLC9A1, SSH3, CCL21, FLII,
TUBB4A, CTTN, FES, NCKAP1L, HAUS2, MIR1-1, TREM2, SSH1, RDX, APC, VIL1, TMSB4X, RAC1, CLASP2, ARPIN, GMFG, PFN1, ADD1, DCTN1, RHOC, ARHGAP18, LIMA1, ASB2, TMSB4Y, FCHSD2,
WASHC4, NCK1, CDC42EP4, ARHGAP40, TGFB3, TMOD4, ARFIP1, INPPL1, CFL2, ALOX15, FGF13, RGS4, WASHC5, MIR21, ARL2, BAG4, PDXP, WASHC1, IAPP, RPS3, F2RL1, RHPN2, ADD3, ASAP3, ACTG1,
PFN3, CCDC88A, HDAC6, PFDN5, CAPZA3, AVIL, SVIL, PRKD1, WASF1, AMOT, ARHGEF18, MIR214, AP1AR, TAC1, F11R, MAP1S, SHANK3, HSPA1A, CCR7, PPFIA1, TESK1, PAK1, MID1IP1, RHPN2P1, RHOA,
ARAP1, SLAIN1, HAUS8, EDN1, LPAR1, HAUS4, ADD2, LIMK1, TMOD2, RASA1, APOA1, ARHGEF7, CYFIP1, HDGFL3, PFDN1, PRUNE1, PHLDB2, HCK, ARHGAP6, TMEFF2, GAS2L2, TBCD, MIR20A, DNAI3, CDH5,
LDLR, EVL, GPR65, C15orf62, ROCK1, CAPZA1, RAB40B, CYFIP2, SORBS3, FERMT2, HAUS5, ARFGEF1, CDK5R1, LMOD1, TRIM54, TWF1, LMOD3, KANK1, PRKCD, PROX1, ESAM, PLEK, CAPZA2, CFL1, SMAD4,
PIK3CA, VBP1, HSPA1B, CCN2, FHOD1, CTNNA2, ATXN7, GSN, TAOK1, SPEF1, LMOD2, CDC42EP2, NCKAP1, ARHGAP28, PARK7, CYRIA, WHAMM, SLIT2, ARPC5, PFDN4, HCLS1, S1PR1, CRYAB, CARMIL3, DLC1,
SNCA, FER, PPP2CB, BRK1, SNX9, MIR138-1, PPM1F, EML2, SPAST, TTBK2, MYADM, PSEN1, PTGER4, NAA80, FCHSD1, KANK3, NAV3, CHRNA7, TRIOBP, CCL24, CLIP3, CDC42EP5, TOGARAM1, VASP, XIRP2,
MTPN, CORO1B, PFN2, ALMS1, KATNB1, CGNL1, MAP1A, SCIN, TWF2, BIN1, TENM1, CD47, CKAP5, SYNPO2, DRG1, LATS1, TMOD1, SMAD3, APC2, WASH3P, GAS2L1, BMP10, BAIAP2, CLASP1, CSF3,
PLEKHH2, HSPG2, WAS
